# TG(20:1(11Z)/20:4(8Z,11Z,14Z,17Z)/18:3(6Z,9Z,12Z))

Organism: Homo sapiens
Source: Harmonizome dataset HMDB Metabolites of Enzymes
Set type: metabolite
Association: protein-metabolite associations by manual literature curation
Measurement: association by literature curation

Genes (34):
- CPT1A (carnitine palmitoyltransferase 1A)
- APOA4 (apolipoprotein A4)
- LPL (lipoprotein lipase)
- MOGAT2 (monoacylglycerol O-acyltransferase 2)
- LIPA (lipase A, lysosomal acid type)
- MOGAT3 (monoacylglycerol O-acyltransferase 3)
- LIPC (lipase C, hepatic type)
- PNLIP (pancreatic lipase)
- CPT2 (carnitine palmitoyltransferase 2)
- DGAT2 (diacylglycerol O-acyltransferase 2)
- CD36 (CD36 molecule (CD36 blood group))
- PNLIPRP2 (pancreatic lipase related protein 2 (gene/pseudogene))
- APOA5 (apolipoprotein A5)
- MOGAT1 (monoacylglycerol O-acyltransferase 1)
- PNLIPRP1 (pancreatic lipase related protein 1)
- APOB (apolipoprotein B)
- PNPLA4 (patatin like domain 4, phospholipase and triacylglycerol lipase)
- APOC3 (apolipoprotein C3)
- PNPLA3 (patatin like domain 3, 1-acylglycerol-3-phosphate O-acyltransferase)
- CES1 (carboxylesterase 1)
- LIPF (lipase F, gastric type)
- CETP (cholesteryl ester transfer protein)
- MGLL (monoglyceride lipase)
- LIPE (lipase E, hormone sensitive type)
- APOE (apolipoprotein E)
- LIPG (lipase G, endothelial type)
- SLC27A1 (solute carrier family 27 member 1)
- PLB1 (phospholipase B1)
- CEL (carboxyl ester lipase)
- DGAT1 (diacylglycerol O-acyltransferase 1)
- P4HB (prolyl 4-hydroxylase subunit beta)
- CPT1B (carnitine palmitoyltransferase 1B)
- MTTP (microsomal triglyceride transfer protein)
- APOA1 (apolipoprotein A1)

Link: http://www.hmdb.ca/metabolites/HMDB50780
